MP_ABNORMAL_TUMOR_NECROSIS_FACTOR_SECRETION
Mus musculus, MSigDB 2026.2.Mm, Mammalian Phenotype Ontology

anomaly in the production or release of a serum glycoprotein produced by activated macrophages and NK cells and involved in initiating local inflammatory responses, particularly by its action on the endothelium of local blood vessels; its actions result in increased vascular permeability and induction of expression of adhesion molecules on the endothelium

Exact source: MP:0008556

Members (226):
Irf5, Myo1g, Muc2, Ripk2, Ido1, Klrc1, Bpifa1, Ash1l, Stim1, Adrb2, Ido2, Ifngr1, Dusp10, Il1r1, Cd19, Fastk, Myd88, Lgals3bp, Tlr9, Rabgef1, Mir425, Irak3, Abhd16a, Nfkb2, Mertk,
Nox4, Il19, Usp13, Pik3cg, Apoe, Gstt2, Adora2b, Gimap5, Fyn, Cd14, Rhbdd1, Ncoa3, Tnfsf14, 1700016L21Rik, Slc15a4, Dmd, Cd69, B3gnt6, Serpinb1a, Arrb2, Tnfrsf10b, Clec4e, Nfatc2, Inpp5d, Unc93b1,
Cblb, Pomc, Itgax, Nlrp1a, Timd2, Rc3h2, Elane, Tril, Smcr8, Map4k1, Tnfrsf14, Rhbdf2, Peli1, Uaca, Pilrb1, Ticam2, Sit1, Ebf1, Pbk, Mir155, Pde4b, Sstr4, Syk, Mmp7, C1qtnf4,
Usp20, Sash3, Lpar2, Tlr6, Tnip1, Cxcl5, Irak2, B3gnt2, Clec4n, Prkce, Ifnb1, Prf1, Birc3, Cul5, Slc5a2, B2m, Dusp4, Fcer1g, Cnpy3, Traf6, Tlr2, Timd4, Aim2, Ifnar1, Retnlb,
Prdx5, Fos, Dpp3, Wdr41, Vav1, Sh3bp2, Ccdc88b, Mavs, Gpr34, Arhgap17, Gpr65, Plcg2, Dusp1, Aire, Ptgs2, Tlr3, Nod1, Irak4, Ticam1, Rasgrf2, Rnf20, Ier3, Gpr108, Ccar2, Pi4ka,
Ddx46, Ccr6, Lgals3, Ly96, Lbp, Gfi1, Ptpn2, Ccr1, Tax1bp1, Nfil3, Il18, Nfkb1, Sh3yl1, Trafd1, Trim8, Tirap, Cd274, Il17b, Nckap1l, Dhx58, Cd1d1, Rnf122, Trpv1, Tarm1, Fads1,
Azi2, Clec12a, Mir146, Ccr4, Mmp28, Selenok, Spp1, Siglec1, Gstcd, Clic4, Hcfc2, Stk17b, Abcg1, Tlr4, H2-Ab1, Pycard, Tbk1, Treml1, Card9, Fam76b, Ikbkg, Tlr1, Cd300a, Nfkbiz, Mgat5,
Nucb2, N4bp1, Fcmr, Adora3, Il1b, Tollip, Clec4d, Klhl22, Gnai2, Hsf1, Ifit2, Cr2, Mapkapk2, Apba3, Nfkbib, Tnf, Tmem106a, Slc37a2, Nme2, Ccr2, Pla2g2d, Pla2g4a, Zc3h12a, Tnfaip8l2, Stk38,
Cd44, Nod2, Ifi204, Tank, Coro1a, Trim27, Mir378b, Map3k8, Hif1a, Lgmn, Marchf1, Tlr7, Stx11, Sod1, Pigr, Cd200r1, Nlrc3, Timp3, Lta, Sod3, Socs2, Cd36, Sgms1, Grn, Ffar2,
Il25
